# siRNA binding

Organism: Homo sapiens
Source: miEAA, miRPathDB GO Molecular function mature

microRNAs (19):
hsa-miR-148b-3p, hsa-let-7b-5p, hsa-miR-15a-5p, hsa-miR-103a-3p, hsa-miR-195-5p, hsa-miR-21-5p, hsa-miR-221-3p, hsa-miR-148a-3p, hsa-miR-4795-3p, hsa-miR-6165, hsa-miR-31-3p, hsa-miR-126-5p, hsa-miR-802, hsa-miR-19a-3p, hsa-miR-15b-5p, hsa-miR-497-5p, hsa-miR-107, hsa-miR-152-3p, hsa-let-7a-5p
